# positive regulation of cyclin-dependent protein serine/threonine kinase activity (GO:0045737)

Organism: Homo sapiens
Source: miEAA, GO Annotations indirect mature

microRNAs (656):
hsa-let-7a-3p, hsa-let-7a-5p, hsa-let-7b-5p, hsa-let-7c-5p, hsa-let-7d-5p, hsa-let-7e-5p, hsa-let-7f-5p, hsa-let-7g-5p, hsa-let-7i-5p, hsa-miR-1-3p, hsa-miR-1-5p, hsa-miR-100-5p, hsa-miR-101-3p, hsa-miR-105-5p, hsa-miR-106a-5p, hsa-miR-106b-5p, hsa-miR-10b-5p, hsa-miR-1193, hsa-miR-1199-3p, hsa-miR-1199-5p, hsa-miR-1200, hsa-miR-1207-5p, hsa-miR-122-5p, hsa-miR-1225-3p, hsa-miR-1228-3p,
hsa-miR-122b-3p, hsa-miR-1233-3p, hsa-miR-1234-3p, hsa-miR-1237-3p, hsa-miR-124-3p, hsa-miR-1243, hsa-miR-1248, hsa-miR-1249-5p, hsa-miR-1252-5p, hsa-miR-1253, hsa-miR-1255a, hsa-miR-1255b-5p, hsa-miR-1257, hsa-miR-125a-5p, hsa-miR-125b-5p, hsa-miR-126-3p, hsa-miR-1263, hsa-miR-127-5p, hsa-miR-1271-5p, hsa-miR-1276, hsa-miR-1277-5p, hsa-miR-128-3p, hsa-miR-129-5p, hsa-miR-1293, hsa-miR-1296-3p,
hsa-miR-1297, hsa-miR-1299, hsa-miR-130a-3p, hsa-miR-130a-5p, hsa-miR-130b-3p, hsa-miR-132-3p, hsa-miR-1321, hsa-miR-1323, hsa-miR-133a-3p, hsa-miR-133a-5p, hsa-miR-133b, hsa-miR-135a-5p, hsa-miR-137-3p, hsa-miR-138-1-3p, hsa-miR-138-5p, hsa-miR-142-5p, hsa-miR-143-3p, hsa-miR-145-3p, hsa-miR-145-5p, hsa-miR-1468-3p, hsa-miR-146a-5p, hsa-miR-146b-3p, hsa-miR-146b-5p, hsa-miR-147a, hsa-miR-148b-3p,
hsa-miR-149-3p, hsa-miR-149-5p, hsa-miR-152-3p, hsa-miR-154-5p, hsa-miR-155-5p, hsa-miR-15a-5p, hsa-miR-15b-3p, hsa-miR-15b-5p, hsa-miR-16-1-3p, hsa-miR-16-5p, hsa-miR-17-5p, hsa-miR-181a-5p, hsa-miR-181b-5p, hsa-miR-181c-5p, hsa-miR-181d-5p, hsa-miR-182-5p, hsa-miR-183-5p, hsa-miR-184, hsa-miR-185-3p, hsa-miR-185-5p, hsa-miR-186-3p, hsa-miR-188-5p, hsa-miR-18a-5p, hsa-miR-18b-5p, hsa-miR-1909-3p,
hsa-miR-190a-3p, hsa-miR-191-5p, hsa-miR-1910-3p, hsa-miR-1915-5p, hsa-miR-192-3p, hsa-miR-192-5p, hsa-miR-193a-3p, hsa-miR-193b-3p, hsa-miR-195-5p, hsa-miR-196a-5p, hsa-miR-196b-5p, hsa-miR-198, hsa-miR-199a-3p, hsa-miR-19a-3p, hsa-miR-19b-1-5p, hsa-miR-19b-3p, hsa-miR-200a-3p, hsa-miR-200b-3p, hsa-miR-200c-3p, hsa-miR-202-3p, hsa-miR-203a-5p, hsa-miR-204-3p, hsa-miR-206, hsa-miR-20a-5p, hsa-miR-20b-5p,
hsa-miR-21-3p, hsa-miR-21-5p, hsa-miR-211-5p, hsa-miR-2114-3p, hsa-miR-214-3p, hsa-miR-214-5p, hsa-miR-215-5p, hsa-miR-216a-3p, hsa-miR-216b-3p, hsa-miR-218-5p, hsa-miR-219a-5p, hsa-miR-22-3p, hsa-miR-223-5p, hsa-miR-224-5p, hsa-miR-2277-3p, hsa-miR-2392, hsa-miR-23a-3p, hsa-miR-23b-3p, hsa-miR-23c, hsa-miR-24-3p, hsa-miR-2681-5p, hsa-miR-2682-3p, hsa-miR-26a-5p, hsa-miR-26b-5p, hsa-miR-27a-3p,
hsa-miR-27a-5p, hsa-miR-27b-3p, hsa-miR-28-5p, hsa-miR-2861, hsa-miR-297, hsa-miR-298, hsa-miR-29a-3p, hsa-miR-29b-3p, hsa-miR-29c-3p, hsa-miR-301a-3p, hsa-miR-301b-3p, hsa-miR-302a-3p, hsa-miR-302b-3p, hsa-miR-302c-3p, hsa-miR-302d-3p, hsa-miR-302e, hsa-miR-3064-5p, hsa-miR-3074-5p, hsa-miR-30a-5p, hsa-miR-30c-5p, hsa-miR-3122, hsa-miR-3125, hsa-miR-3126-5p, hsa-miR-3133, hsa-miR-3134,
hsa-miR-3135a, hsa-miR-3139, hsa-miR-3147, hsa-miR-3148, hsa-miR-3153, hsa-miR-3157-5p, hsa-miR-3163, hsa-miR-3170, hsa-miR-3173-3p, hsa-miR-3179, hsa-miR-3189-5p, hsa-miR-3191-5p, hsa-miR-3192-5p, hsa-miR-3200-5p, hsa-miR-3202, hsa-miR-320a-3p, hsa-miR-323a-5p, hsa-miR-323b-3p, hsa-miR-324-3p, hsa-miR-324-5p, hsa-miR-326, hsa-miR-330-5p, hsa-miR-335-5p, hsa-miR-338-3p, hsa-miR-33a-3p,
hsa-miR-340-3p, hsa-miR-340-5p, hsa-miR-342-3p, hsa-miR-342-5p, hsa-miR-34a-3p, hsa-miR-34a-5p, hsa-miR-34b-3p, hsa-miR-34c-5p, hsa-miR-3609, hsa-miR-3613-3p, hsa-miR-3616-3p, hsa-miR-3620-3p, hsa-miR-3622b-5p, hsa-miR-363-5p, hsa-miR-3648, hsa-miR-3652, hsa-miR-365a-3p, hsa-miR-365b-3p, hsa-miR-3663-5p, hsa-miR-3666, hsa-miR-3667-3p, hsa-miR-3672, hsa-miR-3681-3p, hsa-miR-3689d, hsa-miR-369-3p,
hsa-miR-3691-3p, hsa-miR-3714, hsa-miR-372-3p, hsa-miR-373-3p, hsa-miR-374a-5p, hsa-miR-374b-5p, hsa-miR-377-3p, hsa-miR-378a-3p, hsa-miR-378a-5p, hsa-miR-378b, hsa-miR-378c, hsa-miR-378d, hsa-miR-378e, hsa-miR-378f, hsa-miR-378h, hsa-miR-378i, hsa-miR-380-5p, hsa-miR-382-3p, hsa-miR-382-5p, hsa-miR-383-5p, hsa-miR-3907, hsa-miR-3914, hsa-miR-3916, hsa-miR-3919, hsa-miR-3922-5p,
hsa-miR-3924, hsa-miR-3927-3p, hsa-miR-3940-5p, hsa-miR-3941, hsa-miR-3973, hsa-miR-3976, hsa-miR-409-3p, hsa-miR-412-3p, hsa-miR-422a, hsa-miR-423-5p, hsa-miR-424-5p, hsa-miR-425-5p, hsa-miR-4261, hsa-miR-4262, hsa-miR-4270, hsa-miR-4275, hsa-miR-4278, hsa-miR-4284, hsa-miR-429, hsa-miR-4292, hsa-miR-4295, hsa-miR-4300, hsa-miR-4303, hsa-miR-4306, hsa-miR-4311,
hsa-miR-432-3p, hsa-miR-4425, hsa-miR-4428, hsa-miR-4430, hsa-miR-4432, hsa-miR-4434, hsa-miR-4436a, hsa-miR-4441, hsa-miR-4447, hsa-miR-4451, hsa-miR-4458, hsa-miR-4462, hsa-miR-4464, hsa-miR-4465, hsa-miR-4467, hsa-miR-4472, hsa-miR-448, hsa-miR-4483, hsa-miR-4497, hsa-miR-449a, hsa-miR-4500, hsa-miR-4501, hsa-miR-4503, hsa-miR-4505, hsa-miR-4510,
hsa-miR-4516, hsa-miR-451a, hsa-miR-4521, hsa-miR-4524a-3p, hsa-miR-4524a-5p, hsa-miR-4524b-5p, hsa-miR-4533, hsa-miR-4537, hsa-miR-454-3p, hsa-miR-455-3p, hsa-miR-4633-3p, hsa-miR-4638-3p, hsa-miR-4640-5p, hsa-miR-4643, hsa-miR-4644, hsa-miR-4646-5p, hsa-miR-4651, hsa-miR-466, hsa-miR-4664-5p, hsa-miR-4666a-3p, hsa-miR-4666a-5p, hsa-miR-4668-3p, hsa-miR-4668-5p, hsa-miR-4669, hsa-miR-4672,
hsa-miR-4688, hsa-miR-4689, hsa-miR-4691-3p, hsa-miR-4691-5p, hsa-miR-4694-3p, hsa-miR-4696, hsa-miR-4704-3p, hsa-miR-4708-3p, hsa-miR-4708-5p, hsa-miR-4709-3p, hsa-miR-4712-5p, hsa-miR-4715-5p, hsa-miR-4716-3p, hsa-miR-4720-3p, hsa-miR-4726-5p, hsa-miR-4731-5p, hsa-miR-4733-5p, hsa-miR-4735-3p, hsa-miR-4739, hsa-miR-4742-3p, hsa-miR-4746-3p, hsa-miR-4747-5p, hsa-miR-4748, hsa-miR-4756-3p, hsa-miR-4756-5p,
hsa-miR-4757-3p, hsa-miR-4758-3p, hsa-miR-4763-3p, hsa-miR-4770, hsa-miR-4773, hsa-miR-4779, hsa-miR-4781-3p, hsa-miR-4782-5p, hsa-miR-4787-3p, hsa-miR-4787-5p, hsa-miR-4789-3p, hsa-miR-4795-5p, hsa-miR-4796-3p, hsa-miR-4797-5p, hsa-miR-4803, hsa-miR-4804-3p, hsa-miR-484, hsa-miR-486-3p, hsa-miR-488-3p, hsa-miR-489-3p, hsa-miR-490-3p, hsa-miR-491-3p, hsa-miR-491-5p, hsa-miR-494-3p, hsa-miR-495-3p,
hsa-miR-496, hsa-miR-497-5p, hsa-miR-5000-3p, hsa-miR-5009-3p, hsa-miR-5010-3p, hsa-miR-5011-5p, hsa-miR-503-5p, hsa-miR-504-5p, hsa-miR-505-3p, hsa-miR-5087, hsa-miR-512-3p, hsa-miR-513a-5p, hsa-miR-515-5p, hsa-miR-516b-5p, hsa-miR-518c-5p, hsa-miR-5192, hsa-miR-5195-3p, hsa-miR-5196-5p, hsa-miR-5197-3p, hsa-miR-519a-3p, hsa-miR-519b-3p, hsa-miR-519c-3p, hsa-miR-519d-3p, hsa-miR-519d-5p, hsa-miR-519e-5p,
hsa-miR-520a-3p, hsa-miR-520b-3p, hsa-miR-520c-3p, hsa-miR-520d-3p, hsa-miR-520e-3p, hsa-miR-520g-3p, hsa-miR-520h, hsa-miR-526b-3p, hsa-miR-541-5p, hsa-miR-542-3p, hsa-miR-542-5p, hsa-miR-545-3p, hsa-miR-545-5p, hsa-miR-548a-5p, hsa-miR-548ab, hsa-miR-548ad-5p, hsa-miR-548ae-3p, hsa-miR-548ae-5p, hsa-miR-548ah-3p, hsa-miR-548ah-5p, hsa-miR-548aj-3p, hsa-miR-548aj-5p, hsa-miR-548ak, hsa-miR-548am-3p, hsa-miR-548am-5p,
hsa-miR-548an, hsa-miR-548ap-5p, hsa-miR-548aq-3p, hsa-miR-548aq-5p, hsa-miR-548ar-5p, hsa-miR-548as-5p, hsa-miR-548au-5p, hsa-miR-548av-5p, hsa-miR-548aw, hsa-miR-548ay-5p, hsa-miR-548b-5p, hsa-miR-548bb-5p, hsa-miR-548c-3p, hsa-miR-548c-5p, hsa-miR-548d-5p, hsa-miR-548f-5p, hsa-miR-548g-5p, hsa-miR-548h-5p, hsa-miR-548i, hsa-miR-548j-3p, hsa-miR-548j-5p, hsa-miR-548k, hsa-miR-548o-3p, hsa-miR-548o-5p, hsa-miR-548u,
hsa-miR-548w, hsa-miR-548x-3p, hsa-miR-548x-5p, hsa-miR-548y, hsa-miR-556-5p, hsa-miR-5572, hsa-miR-558, hsa-miR-5580-5p, hsa-miR-5587-5p, hsa-miR-5589-3p, hsa-miR-5589-5p, hsa-miR-559, hsa-miR-5590-3p, hsa-miR-5591-5p, hsa-miR-563, hsa-miR-567, hsa-miR-5681a, hsa-miR-5692a, hsa-miR-5692b, hsa-miR-5692c, hsa-miR-5695, hsa-miR-5697, hsa-miR-5699-5p, hsa-miR-5703, hsa-miR-5706,
hsa-miR-574-3p, hsa-miR-574-5p, hsa-miR-576-3p, hsa-miR-5787, hsa-miR-593-3p, hsa-miR-593-5p, hsa-miR-603, hsa-miR-605-5p, hsa-miR-6077, hsa-miR-6079, hsa-miR-608, hsa-miR-6085, hsa-miR-6088, hsa-miR-6090, hsa-miR-610, hsa-miR-6127, hsa-miR-6129, hsa-miR-6130, hsa-miR-6132, hsa-miR-6133, hsa-miR-615-3p, hsa-miR-625-3p, hsa-miR-625-5p, hsa-miR-637, hsa-miR-646,
hsa-miR-649, hsa-miR-6499-3p, hsa-miR-6500-3p, hsa-miR-6500-5p, hsa-miR-6501-5p, hsa-miR-6503-3p, hsa-miR-6504-5p, hsa-miR-6505-5p, hsa-miR-6507-3p, hsa-miR-651-3p, hsa-miR-6511a-5p, hsa-miR-6516-5p, hsa-miR-653-3p, hsa-miR-654-3p, hsa-miR-655-5p, hsa-miR-656-3p, hsa-miR-663b, hsa-miR-665, hsa-miR-668-3p, hsa-miR-670-5p, hsa-miR-6721-5p, hsa-miR-6722-3p, hsa-miR-6722-5p, hsa-miR-6726-5p, hsa-miR-6730-3p,
hsa-miR-6730-5p, hsa-miR-6731-3p, hsa-miR-6733-5p, hsa-miR-6735-3p, hsa-miR-6737-5p, hsa-miR-6739-5p, hsa-miR-6743-5p, hsa-miR-6744-5p, hsa-miR-6745, hsa-miR-6747-5p, hsa-miR-6748-3p, hsa-miR-6749-3p, hsa-miR-675-3p, hsa-miR-6751-3p, hsa-miR-6751-5p, hsa-miR-6752-5p, hsa-miR-6754-5p, hsa-miR-6758-5p, hsa-miR-676-5p, hsa-miR-6760-5p, hsa-miR-6764-3p, hsa-miR-6765-3p, hsa-miR-6768-5p, hsa-miR-6770-3p, hsa-miR-6770-5p,
hsa-miR-6772-3p, hsa-miR-6777-3p, hsa-miR-6781-3p, hsa-miR-6789-5p, hsa-miR-6791-5p, hsa-miR-6792-3p, hsa-miR-6792-5p, hsa-miR-6794-5p, hsa-miR-6797-5p, hsa-miR-6803-5p, hsa-miR-6812-5p, hsa-miR-6813-5p, hsa-miR-6817-3p, hsa-miR-6818-5p, hsa-miR-6819-3p, hsa-miR-6819-5p, hsa-miR-6820-5p, hsa-miR-6823-3p, hsa-miR-6824-3p, hsa-miR-6824-5p, hsa-miR-6827-3p, hsa-miR-6827-5p, hsa-miR-6828-5p, hsa-miR-6831-5p, hsa-miR-6832-5p,
hsa-miR-6835-5p, hsa-miR-6836-5p, hsa-miR-6838-5p, hsa-miR-6842-3p, hsa-miR-6842-5p, hsa-miR-6843-3p, hsa-miR-6847-5p, hsa-miR-6848-3p, hsa-miR-6851-5p, hsa-miR-6855-5p, hsa-miR-6856-5p, hsa-miR-6859-5p, hsa-miR-6864-3p, hsa-miR-6866-3p, hsa-miR-6867-5p, hsa-miR-6868-3p, hsa-miR-6873-3p, hsa-miR-6873-5p, hsa-miR-6874-5p, hsa-miR-6875-5p, hsa-miR-6877-3p, hsa-miR-6878-5p, hsa-miR-6880-5p, hsa-miR-6882-5p, hsa-miR-6884-3p,
hsa-miR-6885-3p, hsa-miR-6891-5p, hsa-miR-6895-5p, hsa-miR-7-1-3p, hsa-miR-7-5p, hsa-miR-708-5p, hsa-miR-7106-5p, hsa-miR-7107-5p, hsa-miR-7110-3p, hsa-miR-7110-5p, hsa-miR-7112-3p, hsa-miR-7152-5p, hsa-miR-7161-5p, hsa-miR-744-3p, hsa-miR-744-5p, hsa-miR-758-5p, hsa-miR-765, hsa-miR-770-5p, hsa-miR-7706, hsa-miR-7845-5p, hsa-miR-7847-3p, hsa-miR-7849-3p, hsa-miR-8054, hsa-miR-8063, hsa-miR-8064,
hsa-miR-8065, hsa-miR-8066, hsa-miR-8068, hsa-miR-8069, hsa-miR-8070, hsa-miR-8080, hsa-miR-8083, hsa-miR-8084, hsa-miR-8485, hsa-miR-875-3p, hsa-miR-875-5p, hsa-miR-876-3p, hsa-miR-877-3p, hsa-miR-877-5p, hsa-miR-888-3p, hsa-miR-888-5p, hsa-miR-890, hsa-miR-891b, hsa-miR-892b, hsa-miR-9-5p, hsa-miR-920, hsa-miR-922, hsa-miR-92a-3p, hsa-miR-93-3p, hsa-miR-93-5p,
hsa-miR-944, hsa-miR-95-3p, hsa-miR-9500, hsa-miR-96-5p, hsa-miR-98-5p, hsa-miR-99a-5p
